acid phosphatase activity (GO:0003993)
Homo sapiens, miEAA, GO Annotations indirect mature

microRNAs (56):
- hsa-let-7a-3p
- hsa-let-7b-3p
- hsa-let-7b-5p
- hsa-let-7f-1-3p
- hsa-miR-1-3p
- hsa-miR-151a-3p
- hsa-miR-16-5p
- hsa-miR-205-5p
- hsa-miR-25-3p
- hsa-miR-300
- hsa-miR-30a-5p
- hsa-miR-3115
- hsa-miR-320a-3p
- hsa-miR-320b
- hsa-miR-320c
- hsa-miR-320d
- hsa-miR-320e
- hsa-miR-340-5p
- hsa-miR-3650
- hsa-miR-3672
- hsa-miR-371a-5p
- hsa-miR-374b-5p
- hsa-miR-381-3p
- hsa-miR-3926
- hsa-miR-3973
- hsa-miR-4429
- hsa-miR-4455
- hsa-miR-4524a-3p
- hsa-miR-4524b-3p
- hsa-miR-454-5p
- hsa-miR-4666a-3p
- hsa-miR-4670-3p
- hsa-miR-4731-5p
- hsa-miR-484
- hsa-miR-5197-5p
- hsa-miR-539-5p
- hsa-miR-548l
- hsa-miR-548s
- hsa-miR-5680
- hsa-miR-595
- hsa-miR-609
- hsa-miR-637
- hsa-miR-648
- hsa-miR-6513-3p
- hsa-miR-6751-5p
- hsa-miR-6752-5p
- hsa-miR-6772-5p
- hsa-miR-6803-5p
- hsa-miR-6835-5p
- hsa-miR-6842-5p
- hsa-miR-6864-3p
- hsa-miR-6868-3p
- hsa-miR-6881-5p
- hsa-miR-6882-5p
- hsa-miR-7110-5p
- hsa-miR-98-3p
